# gamma-secretase complex

Organism: Canis lupus familiaris
Source: Gene Ontology annotations
Aspect: cellular component
Evidence codes: IBA biological aspect of ancestor; IEA electronic annotation; ISS sequence or structural similarity

A protein complex that has aspartic-type endopeptidase activity and contains a presenilin catalytic subunit (either PSEN1 or PSEN2), an APH1 subunit (multiple genes and splice variants exist), nicastrin (NCT), and presenilin enhancer (aka PEN-2 or Psenen), as the core complex. Variants of the complex with different subunit compositions differ in localization and specific substrates. Additionally, variants of the complex exist that contain a additional regulatory subunit as well as the four core subunits; known regulatory subunits include gamma-secretase-activating protein (aka gSAP), TMP1 (aka TMED10), and CD147 antigen (aka basigin). Gamma-secretase cleaves type I transmembrane protein substrates, including the cell surface receptor Notch and the amyloid-beta precursor protein.

Genes annotated directly (7):
- APH1A (aph-1 homolog A, gamma-secretase subunit): part of, IBA; IEA
- APH1B (aph-1 homolog B, gamma-secretase subunit): part of, IBA; IEA
- NCSTN (nicastrin): part of, IEA
- PSEN1 (presenilin 1): part of, IBA; IEA; ISS
- PSEN2 (presenilin 2): part of, IEA
- PSENEN (presenilin enhancer, gamma-secretase subunit): part of, IBA; IEA
- TMED10 (transmembrane p24 trafficking protein 10): part of, IEA

Identifier: GO:0070765
Synonyms: presenilin complex
Parent terms: is a plasma membrane protein complex; is a catalytic complex
